SGCG
Homo sapiens, Harmonizome dataset Pathway Commons Protein-Protein Interactions

sarcoglycan, gamma (35kDa dystrophin-associated glycoprotein). This gene encodes gamma-sarcoglycan, one of several sarcolemmal transmembrane glycoproteins that interact with dystrophin. The dystrophin-glycoprotein complex (DGC) spans the sarcolemma and is comprised of dystrophin, syntrophin, alpha- and beta-dystroglycans and sarcoglycans. The DGC provides a structural link between the subsarcolemmal cytoskeleton and the extracellular matrix of muscle cells. Defects in the encoded protein can lead to early onset autosomal recessive muscular dystrophy, in particular limb-girdle muscular dystrophy, type 2C (LGMD2C). [provided by RefSeq, Oct 2008] (NCBI Entrez Gene Database, 6445)

Link: http://www.ncbi.nlm.nih.gov/gene/6445
Set type: interacting protein
Association: protein-protein associations from low-throughput or high-throughput protein-protein interaction data
Measurement: association by data aggregation

Genes (25):
SGCE, MYL11, PTPN11, SGCD, CCT6A, HSPA1B, MYBPC2, EP300, FLNC, DTNA, PSAP, SGCA, MYBPC1, SGCB, APP, ENO1, ACO1, PYGM, CDK8, SUCLG2, TTN, DNAJB6, SSPN, ENO3, DYSF
